Organism: Mus musculus
Source: MSigDB 2026.2.Mm, GO cellular component

Members (45):
- Grin2b (glutamate receptor, ionotropic, NMDA2B (epsilon 2))
- Olfm2 (olfactomedin 2)
- Ptk2b (PTK2 protein tyrosine kinase 2 beta)
- Abhd12 (abhydrolase domain containing 12)
- Gria1 (glutamate receptor, ionotropic, AMPA1 (alpha 1))
- Olfm1 (olfactomedin 1)
- Dlg4 (discs large MAGUK scaffold protein 4)
- Grin3b (glutamate receptor, ionotropic, NMDA3B)
- Grid2 (glutamate receptor, ionotropic, delta 2)
- Porcn (porcupine O-acyltransferase)
- Abhd6 (abhydrolase domain containing 6)
- Cacng5 (calcium channel, voltage-dependent, gamma subunit 5)
- Gria3 (glutamate receptor, ionotropic, AMPA3 (alpha 3))
- Grin3a (glutamate receptor ionotropic, NMDA3A)
- Cpt1c (carnitine palmitoyltransferase 1c)
- Grik2 (glutamate receptor, ionotropic, kainate 2 (beta 2))
- Grin2a (glutamate receptor, ionotropic, NMDA2A (epsilon 1))
- Nrn1 (neuritin 1)
- Dlg3 (discs large MAGUK scaffold protein 3)
- Cacng8 (calcium channel, voltage-dependent, gamma subunit 8)
- Vwc2 (von Willebrand factor C domain containing 2)
- Cnih2 (cornichon family AMPA receptor auxiliary protein 2)
- Shisa8 (shisa family member 8)
- Lrrtm4 (leucine rich repeat transmembrane neuronal 4)
- Grin2d (glutamate receptor, ionotropic, NMDA2D (epsilon 4))
- Cacng3 (calcium channel, voltage-dependent, gamma subunit 3)
- Cnih3 (cornichon family AMPA receptor auxiliary protein 3)
- Grik5 (glutamate receptor, ionotropic, kainate 5 (gamma 2))
- Grin1 (glutamate receptor, ionotropic, NMDA1 (zeta 1))
- Cacng4 (calcium channel, voltage-dependent, gamma subunit 4)
- Gria4 (glutamate receptor, ionotropic, AMPA4 (alpha 4))
- Grik4 (glutamate receptor, ionotropic, kainate 4)
- Grik3 (glutamate receptor, ionotropic, kainate 3)
- Vwc2l (von Willebrand factor C domain-containing protein 2-like)
- Sacm1l (SAC1 suppressor of actin mutations 1-like (yeast))
- Eps8 (EGFR pathway substrate 8)
- Cacng7 (calcium channel, voltage-dependent, gamma subunit 7)
- Cacng2 (calcium channel, voltage-dependent, gamma subunit 2)
- Grin2c (glutamate receptor, ionotropic, NMDA2C (epsilon 3))
- Shisa6 (shisa family member 6)
- Olfm3 (olfactomedin 3)
- Grik1 (glutamate receptor, ionotropic, kainate 1)
- Shisa9 (shisa family member 9)
- Grid1 (glutamate receptor, ionotropic, delta 1)
- Gria2 (glutamate receptor, ionotropic, AMPA2 (alpha 2))

Set: GOCC_IONOTROPIC_GLUTAMATE_RECEPTOR_COMPLEX
ionotropic glutamate receptor complex
Exact source: GO:0008328
